Organism: Homo sapiens
Source: Enrichr library DisGeNET
Set type: genes associated with a disease
Resource: https://www.disgenet.org

Genes (14):
BCL2, CDKN2A, CYP2B6, HLA-A, KLF4, LINC01191, MMP1, MMP2, PAX5, PDXP, POU5F1, SOX9, ST8SIA4, SULT1A1

Gene list: Cervix Intraepithelial Neoplasia Grade 3 AJCC v7
